# macrophage fusion

Organism: Bos taurus
Source: Gene Ontology annotations
Aspect: biological process
Evidence codes: ISS sequence or structural similarity

The binding and fusion of a macrophage to one or more other cells to form a multinucleated cell.

Genes annotated directly (1):
- CD81 (CD81 molecule): involved in, ISS

Identifier: GO:0034238
Parent terms: is a syncytium formation by cell-cell fusion
